# ZFP91 (ZFP91 zinc finger protein, atypical E3 ubiquitin ligase)

Organism: Homo sapiens
Source: ChEA3 tissue library, urinary
Content: genes co-expressed with the factor in samples of this tissue

Co-expressed genes (300):
SCYL2, MTPN, KCTD9, IPO7, YES1, PTPN11, RB1, PDCD6IP, TWF1, TMEM123, TBK1, VAMP7, CAPZA1, RNF6, ANKRD49, RIMOC1, MMGT1, SLC39A6, MTMR2, GTF2H1, AC011290.5, PRRC1, DPY19L1, NCKAP1, LYSMD3,
PHTF2, EGFR, OSBPL8, COPB1, ARPP19, NRAS, BNIP2, AP3M1, PATL1, RAB3GAP1, ABITRAM, CUL4B, NEDD1, KIF5B, DNM1L, MTMR6, VPS37A, BIRC2, MAPK1, MANEA, TMED10, CPNE3, SPCS3, SRP72, PRELID3B,
SAMTOR, RP11-667M19.9, GNA13, XPOT, VCF1, SLC25A46, RLIG1, DHX32, CAPRIN1, CUL4A, CMPK1, YWHAG, WSB2, ARL8B, VPS35, CNIH1, RAD23B, KPNA1, ABI1, BBS10, SLC38A1, CDC42, EXOC5, FAF2, SERINC3,
SSR1, SLC71A1, AGFG1, AMMECR1, NDFIP2, ADAM9, EFR3A, LIG4, SYNCRIP, IFNGR1, LMAN1, VEZT, OCRL, RAP2A, ATMIN, NAMPT, TCEA1, DCTN4, RANBP6, RNF145, RAD21, RECQL, ANXA2, IBTK, ATF1,
CEP20, TFG, KPNA3, CMTM6, BIVM-ERCC5, PDS5A, STT3B, ZBTB6, IPMK, ACTR2, SERPINB8, ITCH, ALKBH8, HACD2, THAP12, COPS2, MAPK6, PERP, VPS4B, PAFAH1B1, MED1, JRKL, NARS1, C1DP1, ABHD13,
SEL1L, WASHC5, RBM27, SERPINB5, EIF2A, YIPF5, RAB10, SEPTIN10, BZW1P2, SCRN1, MBLAC2, ZBTB26, ASB7, NBN, GNG12, RIOK3, RAB38, CNOT8, RP11-550F7.1, GOPC, CEP120, PCNP, SLC26A2, SLC25A24, DCK,
SRXN1, ZBTB33, TNPO1, ARCN1, UBA6, IPO8, FBXL3, OXSR1, AP2B1, FAR1, SS18, TMX3, SEC24A, RC3H2, ITGA6, CNOT6, RAB6A, UBE2Z, WDR82, SLC7A11, IQGAP1, MTMR1, NECAP1, SCARB2, S100A11,
SLC71A2, NCOA4, PANX1, ZC3H7A, TRMT6, MET, OSTCP1, AC069282.6, DDX21, NCK1, SYPL1, CRNKL1, FKTN, CAMSAP2, USP14, LACC1, AAGAB, WASHC4, GOLGA5, ATAD1, KCNJ5-AS1, PAK2, HMGN4, CUL2, NLRP10,
CLTC, ZW10, BMI1, ARMC1, VANGL1, MAP3K7, SH3GLB1, ZNF664, DSG2, M6PR, SNX6, ERGIC2, RINT1, FEM1B, FZD6, RBBP9, FAM199X, UBQLN1, VTA1, ANLN, ZKSCAN8, E2F7, GJB3, TMED7, GARS1,
LL0XNC01-116E7.1, RBBP8, SLC38A2, SNX24, PGM2, GOLT1B, MARCHF7, RBM18, ZDHHC5, TOPBP1, C5orf24, YME1L1, CKAP5, TRAM1, CHMP2B, ITGB1, FHIP2A, GM2A, S100A16, TXNRD1, GPSM2, PLEK2, VPS41, DIP2B, UBLCP1,
CAV2, NUP58, PRKAA1, SENP1, CD109, RAB27B, SLC25A43, LYPLA1, UBE2J1, GPR180, PRNP, TMED5, IL18, UBXN2B, ANXA1, PRDM4, G3BP1, HS2ST1, AC008522.1, WDR36, ZNF449, USP32, AP4E1, KCTD20, AC006449.1,
AC006449.2, LARP1, EIF3A, NAA50, GPR87, ANXA8, GPD2, SLCO1B3, AHNAK, SETD7, RPS6KA3, SDAD1, BCAP29, UBE3C, GJB5, NUP50, CILK1, PAPOLA, PNLIPRP3, KRR1, FRMD6, LANCL1, CLDN12, CDV3, CCNE2
